Set: Pregnanolone
Species: Homo sapiens
Database: Harmonizome dataset CTD Gene-Chemical Interactions
Link: http://ctdbase.org/detail.go?type=chem&acc=D011280
Set type: chemical
Association: gene-chemical associations by manual literature curation
Measurement: association by literature curation

Genes (21):
- MAPK1 (mitogen-activated protein kinase 1)
- GABRA4 (gamma-aminobutyric acid type A receptor subunit alpha4)
- AKR1C3 (aldo-keto reductase family 1 member C3)
- SRD5A1 (steroid 5 alpha-reductase 1)
- EGR2 (early growth response 2)
- AKR1C2 (aldo-keto reductase family 1 member C2)
- SLC1A1 (solute carrier family 1 member 1)
- GSK3B (glycogen synthase kinase 3 beta)
- AKR1C1 (aldo-keto reductase family 1 member C1)
- IL1B (interleukin 1 beta)
- CRH (corticotropin releasing hormone)
- PRKCA (protein kinase C alpha)
- GABRA6 (gamma-aminobutyric acid type A receptor subunit alpha6)
- GABRE (gamma-aminobutyric acid type A receptor subunit epsilon)
- HSD17B10 (hydroxysteroid 17-beta dehydrogenase 10)
- MAPT (microtubule associated protein tau)
- AKR1C4 (aldo-keto reductase family 1 member C4)
- NR3C1 (nuclear receptor subfamily 3 group C member 1)
- NR1H4 (nuclear receptor subfamily 1 group H member 4)
- GABRD (gamma-aminobutyric acid type A receptor subunit delta)
- CYP17A1 (cytochrome P450 family 17 subfamily A member 1)
